GO term: cortical granule
Species: Xenopus tropicalis
Database: Gene Ontology annotations
Description: A secretory vesicle that is stored under the cell membrane of an egg. These vesicles fuse with the egg plasma membrane as part of egg activation and are part of the block to polyspermy.
Identifier: GO:0060473
Parent terms: is a secretory granule
Aspect: cellular component
Evidence codes: IEA electronic annotation

Genes annotated directly: located in, IEA (21):
accsl2, astl2a, astl2b, astl2c, astl2d, astl2d.2, astl2d.3, astl2d.4, astl2d.5, astl2f, astl2g, astl3a, astl3a.3, astl3b.4, calr, calr3, hexb, myh9, stau1, tll1, tll2l
